nadph oxidase complex
Homo sapiens, Harmonizome dataset COMPARTMENTS Text-mining Protein Localization Evidence Scores

A enzyme complex of which the core is a heterodimer composed of a light (alpha) and heavy (beta) chain, and requires several other water-soluble proteins of cytosolic origin for activity. Functions in superoxide generation by the NADPH-dependent reduction of O2. (Gene Ontology, GO_0043020)

Set type: cellular component
Association: protein-cellular component associations from automated text-mining of biomedical literature
Measurement: association by text-mining

Genes (85):
DECR1, NOX1, NOX4, CYBA, NOX5, CYBB, NOX3, DUOX1, NOXO1, NOXA1, NCF1, DUOX2, RAC1, RAC3, NCF1C, NCF2, RAC2, AKT1, DUOXA2, DUOXA1, SOD2, NCF4, NOS3, CAT, PXDN,
HOXA10, RAP1A, RUBCN, TRPM3, TXN, MPO, MAPK3, GPX1, ARHGDIA, ACE, SAR1A, HACE1, IRF8, RAP2B, ARF3, CARD9, RAB1B, TNF, GPX5, ARHGAP25, GPX4, SRC, FSD1, IL1B, CDC42,
SLC60A2, DHRS2, P4HB, PTPN11, PPP3R2, YME1L1, SNRK, XCR1, PAOX, APOE, PSPH, RFC2, WAPL, PTPRD, GPX3, PBX1, PTPN12, AGTR1, GPX7, GCH1, TXN2, JUN, TGFB1, SIRT1, SMAD3,
STEAP1, UTS2, CLCN3, FCGR1A, TLR4, GATA6, GSR, RCHY1, CCL2, PPARG
